Organism: Pseudomonas aeruginosa PAO1
Source: Gene Ontology annotations
Aspect: molecular function
Evidence codes: IEA electronic annotation

Genes annotated directly (2):
- pcaG: enables, IEA
- pcaH: enables, IEA

GO term: protocatechuate 3,4-dioxygenase activity
Catalysis of the reaction: 3,4-dihydroxybenzoate + O2 = 3-carboxy-cis,cis-muconate.
Identifier: GO:0018578
Parent terms: is a oxidoreductase activity, acting on single donors with incorporation of molecular oxygen, incorporation of two atoms of oxygen
